regulation of response to external stimulus
Homo sapiens, Harmonizome dataset GO Biological Process Annotations 2023

Any process that modulates the frequency, rate or extent of a response to an external stimulus. (Gene Ontology, GO_0032101)

Link: http://amigo.geneontology.org/amigo/term/GO_0032101
Set type: biological process
Association: gene-biological process associations from curated gene annotations
Measurement: association by literature curation

Genes (128):
- FCGR2B (Fc gamma receptor IIb)
- NMT1 (N-myristoyltransferase 1)
- CASP4 (caspase 4)
- TNFSF4 (TNF superfamily member 4)
- LETMD1 (LETM1 domain containing 1)
- GP1BA (glycoprotein Ib platelet subunit alpha)
- NLRP4 (NLR family pyrin domain containing 4)
- AGTR1 (angiotensin II receptor type 1)
- APPL1 (adaptor protein, phosphotyrosine interacting with PH domain and leucine zipper 1)
- CD55 (CD55 molecule (Cromer blood group))
- NMT2 (N-myristoyltransferase 2)
- STK24 (serine/threonine kinase 24)
- MGLL (monoglyceride lipase)
- NLRP6 (NLR family pyrin domain containing 6)
- SEMA7A (semaphorin 7A (JohnMiltonHagen blood group))
- IGF2BP1 (insulin like growth factor 2 mRNA binding protein 1)
- GRK4 (G protein-coupled receptor kinase 4)
- ELMOD2 (ELMO domain containing 2)
- FOXP1 (forkhead box P1)
- HCK (HCK proto-oncogene, Src family tyrosine kinase)
- ERAP1 (endoplasmic reticulum aminopeptidase 1)
- PTGS2 (prostaglandin-endoperoxide synthase 2)
- BRD4 (bromodomain containing 4)
- SHPK (sedoheptulokinase)
- ZMPSTE24 (zinc metallopeptidase STE24)
- CX3CL1 (C-X3-C motif chemokine ligand 1)
- NLRP2 (NLR family pyrin domain containing 2)
- AREL1 (apoptosis resistant E3 ubiquitin protein ligase 1)
- CCR2 (C-C motif chemokine receptor 2)
- SAMHD1 (SAM and HD domain containing deoxynucleoside triphosphate triphosphohydrolase 1)
- NLRP14 (NLR family pyrin domain containing 14)
- TMSB4X (thymosin beta 4 X-linked)
- XCL1 (X-C motif chemokine ligand 1)
- P2RX4 (purinergic receptor P2X 4)
- ALOX5 (arachidonate 5-lipoxygenase)
- ALOX15 (arachidonate 15-lipoxygenase)
- NLRP8 (NLR family pyrin domain containing 8)
- GNAT1 (G protein subunit alpha transducin 1)
- XIAP (X-linked inhibitor of apoptosis)
- GRK7 (G protein-coupled receptor kinase 7)
- DAGLB (diacylglycerol lipase beta)
- PSMA6 (proteasome 20S subunit alpha 6)
- CELF1 (CUGBP Elav-like family member 1)
- RELA (RELA proto-oncogene, NF-kB subunit)
- IL20 (interleukin 20)
- GGT3P (gamma-glutamyltransferase 3 pseudogene)
- F2R (coagulation factor II thrombin receptor)
- TRIM5 (tripartite motif containing 5)
- SBNO2 (strawberry notch homolog 2)
- ACE2 (angiotensin converting enzyme 2)
- BCL6 (BCL6 transcription repressor)
- N4BP1 (NEDD4 binding protein 1)
- AHSG (alpha 2-HS glycoprotein)
- GRN (granulin precursor)
- LRP8 (LDL receptor related protein 8)
- UFL1 (UFM1 specific ligase 1)
- AGER (advanced glycosylation end-product specific receptor)
- IL1R1 (interleukin 1 receptor type 1)
- IL36R (interleukin 36 receptor)
- CD36 (CD36 molecule (CD36 blood group))
- TNC (tenascin C)
- GATA6 (GATA binding protein 6)
- LACC1 (laccase domain multifunctional purine nucleosidase 1)
- CMA1 (chymase 1)
- P2RY12 (purinergic receptor P2Y12)
- AKNA (AT-hook transcription factor)
- CGAS (cyclic GMP-AMP synthase)
- FGR (FGR proto-oncogene, Src family tyrosine kinase)
- NLRP11 (NLR family pyrin domain containing 11)
- BST1 (bone marrow stromal cell antigen 1)
- CAV1 (caveolin 1)
- TIRAP (TIR domain containing adaptor protein)
- NRG1 (neuregulin 1)
- CAMKMT (calmodulin-lysine N-methyltransferase)
- ANXA1 (annexin A1)
- TREM2 (triggering receptor expressed on myeloid cells 2)
- F2 (coagulation factor II, thrombin)
- ADAMTS12 (ADAM metallopeptidase with thrombospondin type 1 motif 12)
- NR1D2 (nuclear receptor subfamily 1 group D member 2)
- FBXL2 (F-box and leucine rich repeat protein 2)
- TKFC (triokinase and FMN cyclase)
- GRK1 (G protein-coupled receptor kinase 1)
- PIK3AP1 (phosphoinositide-3-kinase adaptor protein 1)
- CASP8 (caspase 8)
- NLRP5 (NLR family pyrin domain containing 5)
- PARK7 (Parkinsonism associated deglycase)
- NLRP9 (NLR family pyrin domain containing 9)
- GGT1 (gamma-glutamyltransferase 1)
- EPHB2 (EPH receptor B2)
- JAK2 (Janus kinase 2)
- WNT5A (Wnt family member 5A)
- DHX58 (DExH-box helicase 58)
- F2RL1 (F2R like trypsin receptor 1)
- SPAAR (small regulatory polypeptide of amino acid response)
- IL37 (interleukin 37)
- APLP2 (amyloid beta precursor like protein 2)
- BIRC3 (baculoviral IAP repeat containing 3)
- NOD2 (nucleotide binding oligomerization domain containing 2)
- CXCR4 (C-X-C motif chemokine receptor 4)
- PTGES (prostaglandin E synthase)
- ADGRA2 (adhesion G protein-coupled receptor A2)
- FOXA2 (forkhead box A2)
- USP14 (ubiquitin specific peptidase 14)
- IRF1 (interferon regulatory factor 1)
- CYRIB (CYFIP related Rac1 interactor B)
- SPATA2 (spermatogenesis associated 2)
- LRRC19 (leucine rich repeat containing 19)
- MYD88 (MYD88 innate immune signal transduction adaptor)
- SELE (selectin E)
- HERC5 (HECT and RLD domain containing E3 ubiquitin protein ligase 5)
- PDGFRA (platelet derived growth factor receptor alpha)
- NLRP1 (NLR family pyrin domain containing 1)
- RNF135 (ring finger protein 135)
- CYLD (CYLD lysine 63 deubiquitinase)
- NLRP13 (NLR family pyrin domain containing 13)
- GUCY2F (guanylate cyclase 2F, retinal)
- EFNB2 (ephrin B2)
- NFE2L2 (NFE2 like bZIP transcription factor 2)
- CASP1 (caspase 1)
- PTPN22 (protein tyrosine phosphatase non-receptor type 22)
- NLRP7 (NLR family pyrin domain containing 7)
- BIRC2 (baculoviral IAP repeat containing 2)
- TRAF3 (TNF receptor associated factor 3)
- SETD6 (SET domain containing 6, protein lysine methyltransferase)
- USP18 (ubiquitin specific peptidase 18)
- GUCY2D (guanylate cyclase 2D, retinal)
- GGT2P (gamma-glutamyltransferase 2, pseudogene)
- CARD16 (caspase recruitment domain family member 16)
